EFO-21
Homo sapiens, Harmonizome dataset COSMIC Cell Line Gene Mutation Profiles

disease: cystoadenocarcinoma (Cell Line Ontology, CLO_0002892)

Set type: cell line
Association: gene-cell line associations by mutation of gene in cell line
Measurement: gene mutation by data aggregation

Genes (403):
ABCA1, ABCA13, ABCB6, ABRAXAS1, ACHE, ACOX2, ACSM3, ACTR1A, ACTRT1, ADAMTS12, ADAMTS7, ADCY4, AFM, AGBL1, AHNAK, AHNAK2, AKAP8, ALMS1, AMELX, AMPD1, ANKK1, ANKRD18A, ANKRD36C, ANKRD40, ANO2,
ANPEP, ANTXR2, ANXA13, AOC2, ARAP3, ARHGAP20, ATP8B2, BDKRB2, BDP1, BEST2, BRAP, BRD3, C8B, CACNA1B, CACNA1G, CACNG6, CARMIL1, CASTOR3P, CCDC117, CCDC158, CCDC70, CCR1, CD101, CD274, CD86,
CDAN1, CDC20, CDC37, CDH7, CDH8, CDK20, CEACAM8, CEL, CENPK, CEP97, CFH, CHI3L2, CHPF2, CHTF18, CIC, CILP, CLASRP, CNGA2, CNOT1, CNTF, COL1A1, COL9A3, COLEC12, COPA, CPPED1,
CPS1, CPXCR1, CRACR2A, CSMD2, CSPG4, CXXC1, CYFIP2, CYP11B1, CYP2B6, DACT1, DBT, DEGS2, DENND1C, DGKI, DIP2A, DLG2, DMRTC2, DNAAF1, DNAH5, DNAH7, DOCK2, DOCK6, DPEP3, DRC9, DSN1,
DYNC2H1, DZIP1L, E2F7, EFNB2, EIF4G2, ELAVL3, ENTREP2, ERMN, EXD3, FAM120C, FAM135A, FAM135B, FAM184A, FBLN2, FBXO41, FBXW9, FCRLA, FER1L6, FGFR4, FHOD3, FLG, FLNA, FSCB, FXYD2, FYCO1,
GABRA1, GABRQ, GAL3ST4, GALNT14, GALNT3, GALNT5, GMNC, GOLGA4, GPHN, GRIA1, GRIK1, GRIN1, GRM3, GUCY2C, GYS2, H2BC5, HABP2, HABP4, HDX, HECTD1, HHIPL1, HNF4A, HNRNPDL, HOXA7, HRNR,
HSF4, HUWE1, HYDIN, IDH3G, IGSF10, IL21R, IL31RA, INF2, INSR, IQGAP2, IRS4, ITGA11, ITGB3, JCAD, KALRN, KCNA10, KCNG1, KCNK10, KDM5C, KGD4, KIAA0825, KIF13B, KIF5A, KLHL14, KLHL40,
KLK13, KMT2D, KRT79, KRTAP19-4, KYAT3, LAMA5, LANCL1, LCA5L, LCMT1, LEMD3, LIMD1, LONP2, LOXHD1, LPIN2, LRFN5, LRP2, LRRC17, LRRC41, LRRC49, LRRIQ3, LRRN1, LRRTM1, LTBP1, LTBP4, LZTFL1,
MACF1, MAGT1, MAML2, MAPDA, MATN3, MBD3L1, MCOLN3, MCU, MDN1, MED13, MED23, MEP1B, MGAM, MICAL2, MINK1, MLLT10, MME, MMS19, MROH2B, MS4A13, MTF1, MUC16, MUC2, MUC4, MYH11,
MYH14, MYH15, MYH8, MYO15A, MYO7B, NAA25, NAB1, NAV2, NBEAL2, NEB, NECTIN1, NFIB, NFIC, NHSL1, NKX2-4, NLGN4X, NOTCH1, NPTX1, NPY4R, NR4A2, NUMA1, NUP153, OC90, OR13D1, OR2AP1,
OR2H1, OR2M3, OR2T33, OR52I2, OR6C75, OR8U3, ORAI2, OTOF, OTOGL, PAPPA2, PARP16, PARP8, PBX3, PCDH10, PCDH19, PCDHA12, PCDHA13, PDCD11, PGR, PHRF1, PKD1L1, PKHD1, PKLR, PLEC, PNMA1,
PRAME, PRKACB, PRKD2, PRL, PRPF38B, PRSS42P, PSG9, PSMD11, PSMD4, PTGR2, PTHLH, PTPRM, PTPRN, PTPRQ, PTPRZ1, PTX4, PUM1, PVR, PWWP2B, PZP, RAB11FIP5, RANGRF, RASGRP1, RCAN2, RCOR2,
RDH16, RELA, RFX6, RGL1, RIMS1, RPL14, RSRC2, RXYLT1, S1PR2, SALL1, SAMD7, SCN11A, SEC14L5, SEMA4B, SEMA6C, SERPINA7, SERPINB8, SH2D3A, SHANK2, SIM1, SIPA1L1, SKA3, SLC17A3, SLC22A10, SLC27A6,
SLC39A4, SLC39A5, SLC4A9, SLC5A7, SLC67A2, SLC6A17, SLC6A2, SLC6A7, SLCO2B1, SNAPC2, SNTG1, SNX13, SNX19, SNX25, SNX31, SPAM1, SPICE1, SPN, SPOCD1, SPTA1, STYXL2, SULT1C4, SYNE1, TAS2R20, TBCK,
TCTN2, TECTA, TEK, TEX9, TFB1M, TGFB1, THUMPD3, TLN2, TMBIM4, TMC3, TMEM132E, TMEM168, TMEM223, TMPRSS7, TNFAIP6, TOGARAM1, TP53, TPR, TRAF5, TREML1, TRIM37, TRMT5, TSC1, TSPAN15, TSPYL5,
TSSK6, TTC32, TTN, UFL1, UGGT1, UNC80, USP4, VCAN, VPS37C, VSIG10L, WDR54, WDR55, WDR72, WRN, XAF1, XIRP2, YWHAH, ZCCHC2, ZMYND8, ZNF181, ZNF254, ZNF257, ZNF280C, ZNF397, ZNF449,
ZNF485, ZNF594, ZNF74
